Transcription factor: ZC3H8 (zinc finger CCCH-type containing 8)
Species: Homo sapiens
Database: ChEA3 tissue library, ovary
Content: genes co-expressed with the factor in samples of this tissue

Co-expressed genes (300):
ZNF527, ZBTB8B, AC008072.1, WHAMMP3, ALG11, ZC3H11D, SCD5, LRRC57, RP11-153M7.3, DPPA4, NEGR1, TBC1D8B, RP11-286N22.8, MARVELD3, METTL2B, TMEM212, MORC4, ASTN2, CCDC90B, SAG, KLLN, RP13-347D8.7, PCDH11X, AL645728.1, TMEM105,
PCDHA4, TMEM45A, SSTR2, ODF2L, BTBD7P1, KPNA5, MTND5P17, ZSCAN30, OR7D2, CCDC122, GYG2P1, POLB, RP1L1, RP11-382D8.5, RP11-208P4.1, ZBTB8A, MTND5P18, RILPL2, MTRFR, RNF125, MARVELD2, RHD, MIPOL1, NTRK3, NOPCHAP1,
KIAA2012, ADAMTS4, HNRNPA1P54, CDC20B, ADAMTSL3, C12orf76, ASB3, AP4S1, C17orf75, GABRP, RP11-74M13.4, USP33, SLC2A5, TOGARAM2, CCDC125, SLC14A2, TCTN1, WDPCP, RPAP2, PRSS50, AC073065.3, OPHN1, KIR3DX1, LRRC69, TSLIG3C,
TRIM72, GNRHR2, ZPR1, SLC35E3, NPFFR1, KLRD1, SERTAD4BP, ZNF713, CA5A, ZNF670-ZNF695, CNDP1, FAM241A, POC1B, CYP2T3P, FAM221A, GSG1, OAZ3, CFAP97D1, KHDC1, MAB21L3, ATXN3, PNLIPRP1, NDUFV3, REXO1L1P, AC016712.1,
ZNF26, OLA1P3, ZNF766, CYB5R5, SULT1B1, CFAP251, NUPR1, MYLK3, MTND1P20, CYSLTR1, XRCC6P4, FGF13, PSG2, SLC38A6, L2HGDH, SLC4A8, RP11-814E24.1, BLOC1S6, STK33, CLN5, NEDD4, TMEM182, KCNK6, SLC7A14, ORC4,
ZBTB25, RP11-44F14.1, MROH7, GPR155, PGBD4, AL354828.2, KIAA1328, CSTL1, MISO1, ANP32BP1, CDKL5, ADAM32, CASP16P, FAM228B, CFAP68, PIPSL, PHACTR3, RP11-638I8.1, EFCAB11, ZNF225, NLGN4Y, DNAJC18, NPM1P40, HEPACAM, CACNA1A,
FRK, FSIP2, FTO, SEC14L3, VENTX, ZNF273, AC092933.4, IGFL4, NANOG, STARD8, ZNF585B, ZNF556, MRAP2, LYRM7, CYP3A5, SLC12A5, RP11-154D6.2, SUOX, GABRA1, GPM6A, AGO3, AC060834.2, ZNF471, ADAM6, ASB4,
CTRC, AFG1L, ATP5PDP2, RP11-1149M3.2, ABRA, NOX5, RPS20P21, RBFOX3, EPB41L4A, IGHVII-30-43, TVP23C, GABPB2, TMEM192, OR7E46P, ARL5C, RP11-307A17.2, KCTD19, MTND6P22, SKINT1L, THAP6, AL353898.1, ZNF426, SLC1A6, MTND4P27, RNASE11,
SHOX, ATP9B, RP11-226E21.4, CTC-209L16.1, AL691477.1, AHCYP3, CTC-499B15.1, RP11-83A24.1, GOLGA6L1, ZFYVE9P1, RP11-402P6.5, GVQW1, NECTIN4-AS1, RPL23AP62, RPS6KA5, TSGA13, ACOT11, TACC2, MTND5P14, XPNPEP3, MAGEB4, RP11-374I15.1, PDLIM1P1, RP11-296O14.2, ZNF587,
ADCY2, RP11-404K5.2, ZNF445, ABHD18, NDUFB8P2, SIGLEC27P, NME7, CCDC148, ABC13-47656900H15.1, SLC16A1P1, HMHB1, PRNT, CSTPP1, RP1-106C24.1, SLC51A, CTA-369K23.1, CHGB, HLA-DQA1, ZNF66, TRMT9B, ADGRD2, CACNA1D, SLC24A4, MTND5P31, YWHAZP7,
CUBNP2, RP11-359P18.6, MTCO1P43, C11orf87, ZNF397, NOM1, KRT18P5, DNAJA1P4, PSMC1P4, DNAJA1P5, KCNJ6, RP11-76H14.2, SPINK9, SLC17A7, RP11-252A24.2, CCT6B, HELB, HOOK3, ACTR3BP2, UNC80, PUS10, TCAF2, OR13C6P, MTND6P14, BCLAF1P1,
AC005105.2, ANKRD26P4, AC009060.1, ICE2P1, AC009541.1, RP11-736I10.2, ART1, ZNF490, C4orf36, USHBP1, RPS6P20, RP11-857B24.3, TCEANC2, PIEZO1P2, NSRP1, KB-226F1.5, ARMC10, TRIM64EP, RP11-20P5.2, PARP15, RP11-44M6.3, CHCHD2P8, AP002962.1, RP11-484L7.1, RP11-566K19.12
